Transcription factor: HOXC13 (homeobox C13)
Species: Homo sapiens
Database: ChEA3 tissue library, cervix
Content: genes co-expressed with the factor in samples of this tissue

Co-expressed genes (300):
AC112497.1 OTX1 TUFM MIF LAGE3 CCNO FRAT2 RTL8A DLX4 PEMT PIERCE1 ITPKA YJU2 B4GALT3 MRPL4 HEY2 MRPL34 MLF2 SLC25A6 MRPS34 FBXL16 POP7 EMC6 BARX1 ATP5MF-PTCD1
AC006011.4 EFNA2 LMAN2 ATP6V0C RP13-128O4.3 ORAI1 UBE2M MEF2B GRINA ALG3 GADD45GIP1 C6orf136 TRAP1 HMG20B CDC37 PHF23 DDX54 RTL8C NHLH1 CCDC124 DUSP9 SOX18 C19orf53 TLE5 POMGNT2
IQSEC2 PLK1 NDUFB10 TEAD4 CALY TRIR GET3 AMHR2 RPL19 PDXP VKORC1 CCER2 NRGN GRIN2D UBL7 CCDC51 RAB5C SMIM10 MRPL12 RTN4RL2 RP11-80H5.5 NICOL1 ATN1 LHPP DNAAF5
NME4 TLX3 CTXN1 NR2F6 RPS11 RPL36 ATP5MC2 DDX23 ZNF385A KRTAP5-1 TOB1 DLX3 PEX14 CLPP GOLGA8UP ZNF777 RPL18 PFDN6 PA2G4 MRPL43 WBP11 HHIPL2 YBX1P2 IDH3G REEP6
SCYL1 NDUFB11 ZG16B TESC MMP15 FAM78A PLPPR2 LRRC26 RPL8 SDF2L1 ZNF579 RAB40C SPR P2RX6P MPV17L2 WBP2 CDC34 USF2 HOXC11 FAM174C NR1H2 TSR3 RTN4R FCHO1 SPATC1L
FKBP8 ZNF296 PPIB CCDC116 DNAJA3 BCKDK SRM ARL8A SIX2 BSG SSTR5 ZIC2 DDX41 CXXC1 SAC3D1 POLR2I AKT1S1 FAM171A2 MDH2 KCNQ4 METTL26 IMPDH1 INO80B RP1-4G17.5 ASPHD1
C1QL1 ISL2 MRPS26 SOX12 SF3B4 THAP4 BORCS6 POLRMTP1 CAMK2N2 MRPL28 TMEM37 CPLX1 ECH1 GFY PRDX6 RHOV UBL4A NKX2-1 RACK1 RP11-159J3.1 CCDC86 WBP1LP2 ADAMTSL5 PYCR1 NOC4L
ECHS1 MNX1 S1PR5 MEN1 TRIP10 MCRIP2P1 LTBR NKX2-8 CAMSAP3 PFN1 CTU1 TMEM147 MCAT AC068134.10 RNF44 ADIPOR1 RAD23A ZNF768 FOXO6 PIK3R2 CCDC102A ZNRF2P1 EMD SAMD10 CARM1
MRPL41 MRPS2 RPS16 CRIP1 PODXL2 SETD1A SBK2 PCBD1 RPUSD2 UBTF TIMM17B LRFN1 ZNF653 MRPL23 BBLN AC003006.7 SLC25A39 EXOSC5 DHRSX RP11-156P1.2 HECTD3 TBCC SGTA UBQLN4P1 DMTN
KCNH4 RRS1 RNASEK DRD4 RP11-244F12.1 PPME1 RP11-352E6.2 HPD GPKOW GDPD3 RHOT1P3 CDR2L TTC9B B4GALT2 PELP1 CLDND2 PRICKLE3 GAMT NFKBIL1 EFNA3 HSPBP1 RTN2 SSRP1 RP11-5A19.5 HDGF
FAAHP1 GSK3A RPRM CHCHD10 LYPD3 AC129492.1 SLC39A3 CBX8 RP11-174O3.1 MPG USP2 MOSPD3 RP11-977G19.10 GPX4 FAM131C SDHAF1 KLF18 RBM42 AUP1 TMUB1 EIF3G CCNP MANF RAB11B CRTC2
PPP1R14D TAF6 RNF126 ENTREP3 MRPL2 SIGMAR1 CAPNS1 TMEM160 C19orf73 UBQLN4 CHERP YIPF2 MRPL54 RPS16P9 ZNF358 NOB1 CH507-9B2.2 FOXA1 PHB1 ALKBH7 MT-ND4 BTBD16 PES1 PRTN3 PCGF2
